Organism: Homo sapiens
Source: Enrichr library Rummagene signatures
Set type: gene sets mined from supplementary tables of open-access papers
Resource: https://rummagene.com/

Labelled up (78):
ABCA13, ABCB1, AFAP1L2, ANKRD26, ANXA3, CD53, CDH2, CLEC14A, CSGALNACT1, CXCL10, DRC11, DYRK2, EFCAB3, ELAVL4, FBXO32, FKBP9, GNG11, GPR162, HES1, HLA-DMB, HLA-DQB1, HLA-DQB2, HLA-DRB1, HLA-DRB3, HLA-DRB4,
HLA-DRB5, HLF, HLX, HMGA2, IDS, IGF2BP2, IL16, IQSEC2, IRF1, JAML, KLF10, LDB2, LILRA1, LILRA2, LILRA3, LILRA4, LILRA6, LILRB1, LILRB2, LILRB5, LRCH1, MCF2L, MDGA2, MEF2C, MEIS1,
MLLT3, NKIRAS1, NRIP1, NUP62CL, PATJ, PIK3CG, PIM3, PLAC1, PLAT, PLEKHG1, PLPPR2, PPP2R5C, PROCR, RCC1, SBF2, SETD7, SOCS2, SPRYD3, STAB1, TAS2R4, TCF4, TSC22D3, TTC13, USP53, VSIR,
ZFP36L2, ZNF324, ZNF324B

Set: PMC5884424-NIHMS74384-supplement-Supplementary Table 5.Xlsx-Deg HSC Vs CMP up-Unnamed 0
Study: PMC5884424
